acinar dysplasia caused by mutation in FGFR2
Homo sapiens, GenCC gene-disease validity submissions

Identifier: MONDO:0600018

Genes (1):
- FGFR2 (fibroblast growth factor receptor 2): limited (autosomal recessive, PanelApp Australia) PMID:27323706
